GO term: nucleotide-activated protein kinase complex
Species: Caenorhabditis elegans
Database: Gene Ontology annotations
Description: A protein complex that possesses nucleotide-dependent protein kinase activity. The nucleotide can be AMP (in S. pombe and human) or ADP (in S. cerevisiae).
Identifier: GO:0031588
Parent terms: is a intracellular protein-containing complex; is a protein kinase complex
Aspect: cellular component
Evidence codes: IBA biological aspect of ancestor

Genes annotated directly: part of, IBA (9):
aak-1, aak-2, aakb-1, aakb-2, aakg-1, aakg-2, aakg-3, aakg-4, F46H5.7
